fungal-type cell wall beta-glucan metabolic process
Nakaseomyces glabratus CBS 138, Gene Ontology annotations

The chemical reactions and pathways involving beta-glucans, compounds composed of glucose residues linked by beta-D-glucosidic bonds, found in the walls of fungal cells.

Identifier: GO:0070879
Synonyms: fungal-type cell wall beta-glucan metabolism
Parent terms: is a cell wall beta-glucan metabolic process; is a fungal-type cell wall polysaccharide metabolic process; part of fungal-type cell wall biogenesis
Child terms with annotated genes: ascospore wall beta-glucan metabolic process (1); fungal-type cell wall beta-glucan biosynthetic process (5); fungal-type cell wall (1->3)-beta-D-glucan metabolic process (3)
Aspect: biological process
Evidence codes: IEA electronic annotation

Genes annotated directly (2):
- CAGL0H10120g: acts upstream of or within, IEA
- CAGL0I00484g: acts upstream of or within, IEA

Further genes annotated to more specific terms (5):
KRE5 GAS5 GAS2 FKS1 SKT5
